WAY-344846
Homo sapiens, Probes & Drugs

Targets (5):
- CYP1A2 (cytochrome P450 family 1 subfamily A member 2): biochemical pActivity 4.65
- CYP2C19 (cytochrome P450 family 2 subfamily C member 19): biochemical pActivity 4.55
- CYP2C9 (cytochrome P450 family 2 subfamily C member 9): biochemical pActivity 4.5
- RORC (RAR related orphan receptor C): biochemical pActivity 4.95
- TDP1 (tyrosyl-DNA phosphodiesterase 1): biochemical pActivity 5.65
